# Mahvash disease

Organism: Mus musculus
Source: Rat Genome Database disease ontology annotations
Evidence codes: IAGP association of genotype and phenotype; ISO sequence orthology

An endocrine pancreas disease characterized by pancreatic alpha cell hyperplasia, pancreatic neuroendocrine tumors and increased serum glucagon levels that has material basis in homozygous or compound heterozygous inactivating mutation of the GCGR gene on chromosome 17q25.3.

Genes annotated directly (1):
- Gcgr (glucagon receptor): IAGP from MouseDO; ISO from OMIM; ISO from ClinVar PMID:25741868

Identifier: DOID:0112306
Synonyms: alpha-cell hyperplasia with glucagonemia; GCGR-RELATED CONDITION; GCGR-related hyperglucagonemia; MVAH; nesidioblastosis, alpha cell hyperplasia, microglucagonoma, and nonfunctioning islet cell tumor
Parent terms: is a autosomal recessive disease; is a endocrine pancreas disease
